# PMC6151027-12864 2018 5080 MOESM3 ESM.xlsx-E16 Vs D1 1084 AR-DEGs-Symbol AR

Organism: Homo sapiens
Source: Enrichr library Rummagene transcription factors
Set type: gene sets mined from supplementary tables of open-access papers
Resource: https://rummagene.com/

Genes (1113):
AADACL2, ABAT, ABCA3, ABCB1, ABCB11, ABCC3, ABCC4, ABCC9, ABCD2, ABCD3, ABCF2, ABCF2-H2BK1, ABCG5, ABCG8, ABHD17C, ABHD5, ACACA, ACADSB, ACHE, ACMSD, ACOT13, ACOT7, ACOT8, ACOT9, ACOX1,
ACOX2, ACP6, ACSL5, ACSM5, ACSS3, ACTR3B, ACTR6, ACVR2B, ACY1, ADAM12, ADAM28, ADAMTS17, ADAMTS9, ADCY5, ADD1, ADD3, ADH1A, ADH1B, ADH1C, ADM, ADSL, AFMID, AGA, AGL, AGMAT,
AGPAT2, AGPAT3, AGPAT4, AGPAT5, AHI1, AHNAK2, AHSA1, AIFM2, AK1, AK3, AK4, AK4P3, AKAP12, AKAP13, AKR1A1, AKR1B1, AKR1D1, ALAS1, ALCAM, ALDH18A1, ALDH1A3, ALKAL2, AMD1, AMY1A, AMY1B,
AMY1C, AMY2A, AMY2B, ANAPC13, ANAPC5, ANG, ANGPTL3, ANK2, ANKH, ANKRD50, ANKRD9, ANO1, ANTXR1, ANXA2, ANXA2P2, AP1S3, AP2A2, AP3S1, APMAP, APOA4, APOO, AQP11, ARFGAP1, ARHGAP15, ARHGEF10,
ARHGEF18, ARHGEF3, ARHGEF39, ARL5B, ARNT2, ASB13, ASCL1, ASNS, ASPH, ASPN, ASPSCR1, ATAD2, ATAD3A, ATAD3B, ATAD3C, ATAD5, ATG12, ATG13, ATL1, ATN1, ATOH8, ATP13A3, ATP1A1, ATP2A2, ATP2B2,
ATP2B4, ATP6V0B, ATXN7L1, AXIN2, AZIN1, BACE2, BACH1, BAG3, BASP1, BCL2L1, BCL6, BMP10, BMP5, BMP6, BORA, BPGM, BPNT1, BPNT2, BRF1, BRI3BP, BST1, BTBD8, BTG1, BUB1B-PAK6, C1QA,
C1QC, C1QTNF9, C1QTNF9B, C1R, C1S, C6, C7, C8B, CA10, CA13, CA2, CA4, CA5A, CA8, CA9, CABIN1, CACHD1, CACNA1D, CAD, CADPS2, CALCA, CAMK2N1, CAMK4, CAMKK2, CAPSL,
CAVIN2, CBX3, CBY2, CC2D2A, CCDC178, CCDC50, CCDC66, CCDC80, CCL19, CCND2, CCNG2, CD34, CD99, CDC37L1, CDCA3, CDCA7L, CDH2, CDHR5, CDKL5, CDO1, CDON, CDT1, CDV3, CENPV, CENPW,
CEP170, CEP43, CEPT1, CES1, CES1P1, CFAP36, CGNL1, CHAC2, CHCHD10, CHD9, CHID1, CHN1, CHODL, CHORDC1, CHST10, CHURC1-FNTB, CIRBP, CISH, CKAP4, CLDN2, CLDN5, CLIP1, CLOCK, CMTM4, CMTM7,
CNOT6, CNPPD1, COCH, COL11A1, COL14A1, COL18A1, COL1A1, COL1A2, COL5A1, COL5A2, COL6A2, COL8A1, COLEC12, CORO2A, COX16, CPED1, CPM, CPN1, CPOX, CRAMP1, CRELD2, CRIP2, CRISPLD1, CRYBG3, CRYL1,
CSAD, CTH, CTNNA2, CTNND2, CTPS1, CTPS2, CTSO, CXCL12, CYB5R2, CYCS, CYP1B1, CYP2R1, CYP3A43, CYP3A5, CYP4B1, CYP7A1, CYP8B1, DAB1, DCAF12, DCBLD1, DCK, DCLRE1A, DCPH1, DCX, DDX24,
DDX47, DDX5, DDX50, DGKZ, DGUOK, DHTKD1, DIDO1, DIO2, DIO3, DKK3, DLC1, DLL1, DMD, DMGDH, DNAAF4, DNAI7, DNAJA1, DNAJB11, DNAJC10, DNAJC12, DNAJC2, DNAJC25, DNAJC25-GNG10, DNM3, DNMT3B,
DPY19L3, DRAM2, DRC7, DRG1, DSP, DUS2, DUSP22, DYNC1I1, ECHDC2, ECHS1, ECPAS, EDNRA, EEF2K, EEPD1, EFNB1, EGFL7, EIF2B5, EIF6, ELOVL1, ELOVL2, ELOVL5, ELOVL6, ELOVL7, ELP2, EMC3,
EME1, EMG1, EML4, ENPP6, ENTREP1, EPB41, EPB41L5, EPB42, EPCAM, EPHA3, EPHX2, ERCC6L, ERG, ERGIC1, ETFDH, ETFRF1, ETNK2, ETNPPL, ETV1, EVA1A, EVL, EXTL3, EYA3, FABP1, FABP7,
FAM107B, FAM161B, FAM234A, FARSA, FASN, FBH1, FBLN1, FBLN2, FBN1, FBN2, FBXL5, FBXL8, FBXO9, FDXR, FECH, FERMT2, FGF12, FGFR1OP2, FGFR2, FHIT, FIGN, FKBP10, FKBP5, FKBP7, FMNL2,
FN3K, FNDC3A, FNTB, FREM1, FRRS1, FRY, FST, FSTL1, FUCA1, FUCA2, FXYD6, FXYD6P3, FZD1, FZD2, FZD5, FZD9, G6PC2, GAB2, GAB4, GALNT7, GAS2, GCLC, GCLM, GDA, GDPD5,
GEM, GFM1, GFM2, GFPT2, GGA1, GGCT, GHR, GIGYF2, GIMD1, GJA1, GLDC, GLRX, GLTP, GLUL, GNA11, GNG4, GNPTAB, GPAT3, GPLD1, GPR146, GPRC5C, GPX3, GPX7, GPX8, GRAMD1B,
GREB1L, GRIA3, GRIP2, GSN, GSTA1, GSTA2, GSTA3, GSTA5, GSTO1, GTF2IRD1, GUCY1A1, HACD2, HAGH, HAL, HAO2, HARBI1, HBEGF, HDAC10, HDAC4, HDAC9, HDLBP, HERPUD1, HHIP, HIC2, HIF1A,
HIGD1A, HKDC1, HMGCLL1, HMGCR, HMGCS1, HMOX2, HOOK1, HOXA5, HOXB3, HPS5, HPX, HS1BP3, HSD17B10, HSD3B1, HSD3B2, HSP90AA1, HSP90AA4P, HSP90B1, HSP90B2P, HSPA13, HSPA4L, HSPA5, HSPH1, HVCN1, HYAL1,
HYKK, HYOU1, ID2, IDH1, IFRD1, IFT88, IGDCC4, IGFALS, IGFBP2, IGFBP4, IGSF10, IL13RA1, IL15, IL1RAP, IL33R, IMMP2L, IMPDH2, INSIG1, INTS6, INTS6L, IP6K2, IPMK, IQCB1, IQGAP2, IRF6,
IRF8, IRS2, ITGB1BP1, ITGB5, ITGBL1, ITIH2, ITIH3, ITIH5, ITPA, IVD, JAK1, JMJD7, KCNK5, KCNMB1, KCTD14, KDM3A, KIAA1958, KIF24, KIF2C, KIZ, KLF11, KLF13, KLF9, KLHL13, KLHL3,
KMO, KMT2E, KPNB1, KRTAP10-1, KRTAP10-10, KRTAP10-11, KRTAP10-12, KRTAP10-2, KRTAP10-3, KRTAP10-4, KRTAP10-5, KRTAP10-6, KRTAP10-8, KRTAP10-9, KYAT1, LAMB1, LDB2, LDHA, LDLRAD4, LFNG, LGALS2, LGALS3, LGALS8, LHFPL5, LHFPL6,
LHX2, LIMD1, LIMD2, LMO2, LONRF2, LONRF3, LOX, LPCAT3, LPGAT1, LRBA, LRP1, LRP2BP, LRRC17, LRRC39, LRRC40, LRRC8B, LRRCC1, LRRFIP1, LSM4, LSP1, LTBP1, LUC7L3, LUM, LY6E, LYAR,
LYPLAL1, LYRM4, LYSMD3, LYSMD4, LYVE1, MAB21L2, MACROH2A2, MAN1A1, MAN2A1, MANBA, MAP1LC3B, MAP1LC3B2, MAP2K2, MAP3K7CL, MAP4K4, MAP7D2, MAPDA, MARCKS, MARCKSL1, MC5R, MCF2, MCF2L, MCUB, MDFIC, MDK,
MED9, MEF2A, MEIOB, MELTF, MEP1B, METTL23, MFAP2, MFN1, MFSD2A, MGARP, MGP, MGST1, MIGA1, MKI67, MKLN1, MLH1, MLIP, MMACHC, MMADHC, MMD, MND1, MOB3B, MOCS1, MOGAT1, MPC1,
MPP1, MPPED1, MPST, MRAP, MSRA, MTA1, MTCL1, MTF2, MTFR1, MTHFD1L, MTHFR, MTURN, MTUS1, MXD4, MXRA8, MYBBP1A, MYCN, MYD88, MYL4, MYLK, MYO1E, MYO5A, NAA15, NAA50, NAALADL2,
NABP1, NACA, NADK2, NAIF1, NAMPT, NARF, NAT10, NAV2, NAV3, NCALD, NCAM1, NCAPD2, NCKAP5, NCLN, NCOA7, NDC1, NDE1, NEBL, NEK2, NELFA, NELL2, NEO1, NHP2, NID2, NKAIN4,
NLE1, NOLC1, NOM1, NOP16, NOVA1, NPC2, NR1H4, NR1I3, NREP, NRP1, NSDHL, NSMCE2, NSMCE3, NSMCE4A, NT5C3A, NUDT15, NUDT4, NUP210, NUP35, NUP54, NXN, NXNL2, OBSCN, ODC1, OLA1,
OLFM1, OLFM3, OLFML3, ORC6, ORM1, ORM2, OSBPL1A, OSBPL5, OSBPL6, OSGIN1, OSMR, OTUD6B, OXCT1, P2RY4, PA2G4, PACRG, PAFAH2, PAG1, PAH, PAICS, PAK6, PALLD, PALMD, PAQR7, PARD3,
PARD6G, PARVB, PCBD1, PCBP2, PCK1, PCSK7, PCTP, PCYT2, PDE5A, PDGFRA, PDGFRL, PDHA1, PDHB, PDHX, PDK4, PDLIM4, PDZK1, PDZK1P1, PELO, PEX10, PEX2, PEX6, PGRMC1, PHACTR2, PHC1,
PHKA2, PHKG1, PHLDB2, PID1, PIGV, PIK3C2A, PIK3IP1, PIM3, PIWIL1, PKP2, PLA1A, PLA2G12A, PLEKHG1, PLK2, PLOD2, PLPP6, PLS3, PLSCR1, PLXNA4, PMEPA1, PMFBP1, PNISR, PNRC1, POLG2, POLR1A,
PON2, POP5, POR, POSTN, POU2AF1, POU2F1, PPARA, PPAT, PPDPF, PPFIBP2, PPIL1, PPM1K, PPP1R9B, PPP4R3B, PRELID3A, PRELID3B, PRELP, PRKAG2, PRKCD, PRKD1, PRKX, PRKY, PRNP, PROM1, PROX1,
PRR11, PRRG1, PSEN1, PSEN2, PSPH, PTGDS, PTGER4, PTPN11, PTPN21, PTPRG, PUS7L, PWP1, PXDN, PXYLP1, PYCR2, QKI, QSOX2, RAB11FIP4, RAB20, RAB39B, RAB40A, RAB40AL, RAB40B, RAB5A, RAD18,
RANBP10, RAPGEF4, RASD1, RASGRF2, RASGRP3, RASSF8, RASSF9, RB1, RBM15B, RBM19, RBM43, RBM5, RBMS1, RCL1, RDH12, REEP3, RELN, RERG, RET, REV3L, RHAG, RHEB, RHOB, RHOBTB1, RHOF,
RHOQ, RHOU, RIMBP2, RIOK1, RNF11, RNF128, RNF144A, RNF7, RNGTT, RO60, ROBO2, RPS12, RPS14, RRBP1, RRM2, RTN4, RUFY2, RUNX1T1, RYBP, SALL1, SAMD11, SAMHD1, SARDH, SCAP, SCARB2,
SCG3, SCG5, SCPEP1, SDAD1, SDC1, SDC2, SEC11C, SEC14L2, SEL1L3, SELENOH, SELENOI, SEMA3D, SEMA6A, SEMA6D, SERINC5, SERPINA3, SERPINB10, SERPINB6, SERPINF1, SERTAD2, SETD6, SETX, SFRP1, SFRP2, SGCE,
SGK1, SGPP2, SH3BGRL, SH3BP5, SH3YL1, SHANK2, SHISA2, SHOC2, SHPK, SHROOM2, SIGMAR1, SIRT5, SKIL, SLC13A3, SLC16A1, SLC16A12, SLC16A5, SLC1A4, SLC22A23, SLC25A21, SLC25A25, SLC25A28, SLC25A30, SLC25A32, SLC25A39,
SLC25A4, SLC25A47, SLC26A5, SLC2A13, SLC2A2, SLC2A5, SLC2A9, SLC33A1, SLC38A2, SLC39A8, SLC40A1, SLC44A3, SLC47A1, SLC47A2, SLC49A4, SLC4A1, SLC51A, SLC51B, SLC52A3, SLC6A12, SLC6A6, SLC7A2, SLC7A5, SLC7A6, SLC9A6,
SLCO1A2, SLCO1B1, SLCO1B3, SLCO1B7, SLIT3, SLITRK6, SMARCA1, SMARCA5, SMARCD3, SMIM3, SMIM5, SMPD1, SMPD3, SMS, SMYD1, SNAI1, SNRPA1, SNX10, SNX11, SNX20, SOCS2, SOCS3, SOD3, SOX17, SOX9,
SPATA13, SPATS2L, SPDYA, SPON2, SPRED2, SPTB, SPTBN5, SRGAP1, SRPK2, SRPRA, SRSF5, ST3GAL1, ST6GALNAC2, STARD4, STAU2, STC2, STK17B, STKLD1, SULT1B1, SUPT3H, SYBU, SYDE2, SYNE2, SYNGR2, TALDO1,
TASP1, TBC1D19, TC2N, TCEA2, TCF21, TEAD4, TENM2, TERB1, TESC, TET2, TFDP2, TFPI, TGFBI, THBS4, THRSP, TIMM17A, TIMP2, TIPARP, TK1, TMCC2, TMED7, TMED7-TICAM2, TMEM135, TMEM181, TMEM200A,
TMEM238, TMEM26, TMEM37, TMEM42, TMEM53, TMEM62, TMEM86A, TMX2, TNFRSF11A, TNFSF10, TNIK, TNIP2, TNK2, TNNC1, TOLLIP, TOP3A, TOX3, TP53INP1, TP53RK, TPPP2, TPRA1, TRAFD1, TRIM2, TRIO, TRPM7,
TSPAN13, TSPO2, TTC3, TTLL2, TTR, TTYH2, TTYH3, TUBB1, TUBB2B, TWIST2, TXNDC5, UBE3D, UCK2, UGGT1, UGP2, UGT1A1, UHRF1, ULK2, UMPS, UNKL, URB1, URB2, UROC1, USP2, USP4,
USP40, USP44, VASN, VAV3, VEZT, VIM, VIPR1, VKORC1L1, VPS13D, VWA8, WBP4, WDR3, WDR77, WIPF1, WWOX, XDH, XPC, YME1L1, YPEL1, YPEL2, YTHDC1, YWHAQ, ZBTB34, ZCCHC2, ZDHHC2,
ZFAND2A, ZFAND4, ZMYND11, ZNF217, ZNF236, ZNF385B, ZNF462, ZNF521, ZNG1A, ZNG1B, ZNG1C, ZNG1E, ZNG1F

Study: PMC6151027
